# mRNA processing (GO:0006397)

Organism: Danio rerio
Source: FishEnrichr library GO Biological Process 2018
Set type: genes annotated to a Gene Ontology biological process

Genes (51):
zgc:165603, rbm24b, rnmt, snrpb2, dusp11, crnkl1, hnrnpa3, smn1, snrnp70, cmtr2, si:dkeyp-69c1, zcrb1, sfpq, prpf6, rbm15b, snrnp35, raver2, snrpa1, prpf3, dhx40, prpf40a, htatsf1, rbm24a, srrm4, dhx8,
pspc1, dhx38, lsm2, aurkaip1, alkbh5, cwc22, dbr1, cmtr1, syf2, prpf4, phf5a, rbmx, rnps1, sart3, mettl3, bud31, snrpa, raver1, u2af1, supt4h1, rbm15, snrpg, supt5h, snrpb, ddx46,
snrpf
